DisGeNET Gene-Disease Associations
Organism: Homo sapiens
Source: Harmonizome
Gene-disease associations sourced from curated repositories, GWAS catalogues, animal models and the scientific literature

ACAD8 (Non-Specific Colitis)
MEFV (Familial Mediterranean Fever, Autosomal Dominant)
APRT, MFAP1, PDE11A, PKD1 (Familial Testicular Germ Cell Tumor)
PTEN (Cervical Endometrioid Adenocarcinoma)
BRAF, EZH2, MAPK3 (Histiocytic And Dendritic Cell Neoplasm)
GLI3 (Urethrorectal Fistula)
GALE (Galactose Epimerase Deficiency, Severe)
SELENOS, SERPINA1 (Alpha-1-Antitrypsin Deficiency, Autosomal Recessive)
BACE1, BAX, BCL2, CAPZB, DRD2, NGFR (Other Specified Senile Psychotic Conditions)
NF2, NKX2-1, PDGFB, SMARCB1, SUFU (Neoplasm Of The Posterior Pituitary)
AMH, BMP7, ESR1, IFNG, IL7 (Degenerative Spondylolisthesis)
ABCA1, APOA1 (High Density Lipoprotein Deficiency)
ANGPT2 (Recurrent Adult Hepatocellular Carcinoma)
CFH, CRP, SUMF2 (Furuncle)
ACHE, APOE, BCHE, CYP2D6 (Moderate Dementia)
MUC5AC, SAFB, SLC67A1 (Ulcerative Esophagitis)
NLRP3, TNFRSF1A (Hereditary Amyloid Nephropathy)
EGFR, ERBB2, KIT, TP53 (Eccrine Papillary Adenocarcinoma)
CD40LG, CSF2 (Disseminated Cryptococcosis)
SMARCA1, SMARCA4, SMARCB1 (Rhabdoid Tumor Predisposition Syndrome)
FGF10, HTN1 (Cystic Lung Lesion)
TFAP2A (Postauricular Fistula)
GNPTAB, KMT2C, PEX14 (Abnormality Of The Nasal Bridge; Abnormality of the nasal bridge, which is the saddle-shaped area that includes the nasal root and the lateral aspects of the nose. It lies between the glabella and the inferior boundary of the nasal bone, and extends laterally to the inner canthi. (Human Phenotype Ontology, HP_0000422))
GH1, SMCHD1 (Chromosome 18P Deletion Syndrome)
IFNA1, IFNA13, STING1 (Sting-Associated Vasculopathy, Infantile-Onset)
TREX1 (Systemic Lupus Erythematosus Encephalitis)
DTNBP1 (Psychosis, Childhood Onset)
CCM2, FLCN, KRIT1, PDCD10 (Familial Cerebral Cavernous Malformation)
MAX, TMEM127 (Pheochromocytoma, Susceptibility To)
BRAF, KRAS (Eccrine Papillary Adenoma)
